receptor agonist activity
Homo sapiens, Harmonizome dataset GO Molecular Function Annotations 2015

Interacts with receptors such that the proportion of receptors in the active form is increased. (Gene Ontology, GO_0048018)

Link: http://amigo.geneontology.org/amigo/term/GO:0048018
Set type: molecular function

Genes (15):
- GREM1 (gremlin 1, DAN family BMP antagonist)
- GAS6 (growth arrest specific 6)
- WNT10B (Wnt family member 10B)
- WNT2 (Wnt family member 2)
- WNT1 (Wnt family member 1)
- WNT8A (Wnt family member 8A)
- WNT3 (Wnt family member 3)
- CXCL13 (C-X-C motif chemokine ligand 13)
- SFRP2 (secreted frizzled related protein 2)
- VEGFA (vascular endothelial growth factor A)
- WNT5A (Wnt family member 5A)
- WNT3A (Wnt family member 3A)
- WNT4 (Wnt family member 4)
- NODAL (nodal growth differentiation factor)
- WNT7A (Wnt family member 7A)
